Phenotype: abnormal ejaculation
Species: Mus musculus
Database: Mouse Genome Informatics, Mammalian Phenotype annotations of single-gene genotypes
Description: anomalies in the ability to propulse semen from the genital ducts and the urethra to the exterior
Identifier: MP:0001378
Parent terms: is a abnormal male reproductive system physiology
Child terms with annotated genes: failure of ejaculation (6)

Genes whose perturbation gives this phenotype (5):
- Grn (granulin): Grn<tm1Mni>/Grn<tm1Mni> PMID:17764761
- Nos3 (nitric oxide synthase 3, endothelial cell): Nos3<tm1Plh>/Nos3<tm1Plh> PMID:10549894
- Lhcgr (luteinizing hormone/choriogonadotropin receptor): Lhcgr<tm1Hht>/Lhcgr<tm1Hht> PMID:15514086
- Etv4 (ets variant 4): Etv4<tm1Hass>/Etv4<tm1Hass> PMID:11094084
- Grm7 (glutamate receptor, metabotropic 7): Grm7<tm1Nak>/Grm7<tm1Nak> PMID:32865662

Further genes annotated to more specific terms (5):
Adamtsl2 Ddo Esr1 Cyp19a1 Kiss1r
